intracellular protein-containing complex
Macaca mulatta, Gene Ontology annotations

A protein-containing complex located intracellularly.

Identifier: GO:0140535
Parent terms: is a protein-containing complex
Child terms with annotated genes: ubiquitin ligase complex (332); proteasome complex (55); cytosolic tRNA wobble base thiouridylase complex (1); fatty acid synthase complex (1); proteasome core complex (20); cAMP-dependent protein kinase complex (10); CAAX-protein geranylgeranyltransferase complex (1); calcium- and calmodulin-dependent protein kinase complex (5); calcineurin complex (5); protein kinase CK2 complex (3); aminoacyl-tRNA synthetase multienzyme complex (11); protein N-acetylglucosaminyltransferase complex (1); proteasome core complex, alpha-subunit complex (9); TRAPP complex (16); CCR4-NOT complex (17); CCR4-NOT core complex (5); beta-catenin destruction complex (11); RNA polymerase complex (94); glutamyl-tRNA(Gln) amidotransferase complex (3); BLOC complex (17); protein acetyltransferase complex (101); ubiquitin conjugating enzyme complex (7); mannosyltransferase complex (6); nucleotide-activated protein kinase complex (10); guanyl-nucleotide exchange factor complex (27); 4-aminobutyrate transaminase complex (1); ribonuclease H2 complex (4); CBM complex (5); Bcl3-Bcl10 complex (1); I-kappaB/NF-kappaB complex (5); elongator holoenzyme complex (6); BRCA2-MAGE-D1 complex (2); RNA cap binding complex (13); aryl hydrocarbon receptor complex (9); TOR complex (12); DNA polymerase complex (17); DBIRD complex (2); methionine adenosyltransferase complex (3); tRNA-specific adenosine-34 deaminase complex (1); nonhomologous end joining complex (8); CRD-mediated mRNA stability complex (5); tRNA-splicing ligase complex (8); centralspindlin complex (2); cytosolic [4Fe-4S] assembly targeting complex (7); ciliary transition fiber (8); BORC complex (6); protein folding chaperone complex (38); centriolar subdistal appendage (9); endonuclease complex (45)
Aspect: cellular component
Further genes annotated only to more specific terms: 904
Evidence codes: IEA electronic annotation

Genes annotated directly: part of, IEA (8):
ASPSCR1, KLHDC1, KLHDC2, POLR1D, STK11, STRADA, VCP, VCPKMT
